Gene list: Babesiosis
Species: Homo sapiens
Database: Harmonizome dataset DisGeNET Gene-Disease Associations
Description: A parasitic protozoa infectious disease that has_symptommild fevers and has_symptom anemia described as malaria-like symptoms caused by a protozoan of genus Babesia, which reproduce in red blood cells and cause hemolytic anemia. They are transmitted by Ixodid ticks or by blood transfusion. Babesiosis is a zoonotic disease. (Human Disease Ontology, DOID_9643)
Link: https://www.disgenet.org/browser/0/1/0/C0004576
Set type: disease
Association: gene-disease associations curated from genetic association studies
Measurement: genetic association by data aggregation from genome-wide association and other genetic association studies

Genes (10):
ALB, CCL2, GPT, HAP1, HAVCR1, HP, KNG1, NFYA, PRDX5, UMOD
